# KENPAULLONE

Organism: Homo sapiens
Source: DGIdb

Targets (47):
- ABL1 (ABL proto-oncogene 1, non-receptor tyrosine kinase): DTC
- CHEK2 (checkpoint kinase 2): DTC
- ATAD5 (ATPase family AAA domain containing 5): DTC
- RAB9A (RAB9A, member RAS oncogene family): DTC
- SRC (SRC proto-oncogene, non-receptor tyrosine kinase): DTC
- GSK3A (glycogen synthase kinase 3 alpha): DTC
- CDK5 (cyclin dependent kinase 5): DTC, TTD
- KDR (kinase insert domain receptor): DTC
- LCK (LCK proto-oncogene, Src family tyrosine kinase): DTC
- CHEK1 (checkpoint kinase 1): DTC
- NPC1 (NPC intracellular cholesterol transporter 1): DTC
- CDC7 (cell division cycle 7): DTC
- EHMT2 (euchromatic histone lysine methyltransferase 2): DTC
- PLK4 (polo like kinase 4): DTC
- FLT3 (fms related receptor tyrosine kinase 3): DTC
- CYP3A4 (cytochrome P450 family 3 subfamily A member 4): DTC
- MARK3 (microtubule affinity regulating kinase 3): DTC
- CSF1R (colony stimulating factor 1 receptor): DTC
- ROCK1 (Rho associated coiled-coil containing protein kinase 1): DTC
- CDK1 (cyclin dependent kinase 1): TTD
- CYP2D6 (cytochrome P450 family 2 subfamily D member 6 (gene/pseudogene)): DTC
- CDC42BPA (CDC42 binding protein kinase alpha): DTC
- FLT4 (fms related receptor tyrosine kinase 4): DTC
- HTT (huntingtin): DTC
- PIM1 (Pim-1 proto-oncogene, serine/threonine kinase): DTC
- FYN (FYN proto-oncogene, Src family tyrosine kinase): DTC
- AURKB (aurora kinase B): DTC
- PDPK1 (3-phosphoinositide dependent protein kinase 1): DTC
- NR0B1 (nuclear receptor subfamily 0 group B member 1): DTC
- THPO (thrombopoietin): DTC
- CSNK2A1 (casein kinase 2 alpha 1): DTC
- LIMK1 (LIM domain kinase 1): DTC
- AURKA (aurora kinase A): DTC
- GSK3B (glycogen synthase kinase 3 beta): inhibitor; DTC, GuideToPharmacology
- MARK2 (microtubule affinity regulating kinase 2): DTC
- STK3 (serine/threonine kinase 3): DTC
- DYRK1A (dual specificity tyrosine phosphorylation regulated kinase 1A): DTC
- CDK2 (cyclin dependent kinase 2): DTC
- CCNB1 (cyclin B1): TTD
- SMN2 (survival of motor neuron 2, centromeric): DTC
- ROCK2 (Rho associated coiled-coil containing protein kinase 2): DTC
- LYN (LYN proto-oncogene, Src family tyrosine kinase): DTC
- FLT1 (fms related receptor tyrosine kinase 1): DTC
- CYP1A2 (cytochrome P450 family 1 subfamily A member 2): DTC
- GMNN (geminin DNA replication inhibitor): DTC
- SMN1 (survival of motor neuron 1, telomeric): DTC
- SMAD3 (SMAD family member 3): DTC
